# IkappaB kinase complex binding

Organism: Drosophila melanogaster
Source: Gene Ontology annotations
Aspect: molecular function
Evidence codes: IPI physical interaction

Binding to a IkappaB kinase complex.

Genes annotated directly (1):
- kappaB-Ras (kappaB-Ras): enables, IPI with cact PMID:10657303

Identifier: GO:0106137
Parent terms: is a protein-containing complex binding
